polr2j
Homo sapiens, Harmonizome dataset GeneRIF Biological Term Annotations

polymerase (RNA) II (DNA directed) polypeptide J, 13.3kDa. This gene encodes a subunit of RNA polymerase II, the polymerase responsible for synthesizing messenger RNA in eukaryotes. The product of this gene exists as a heterodimer with another polymerase subunit; together they form a core subassembly unit of the polymerase. Two similar genes are located nearby on chromosome 7q22.1 and a pseudogene is found on chromosome 7p13. [provided by RefSeq, Jul 2008] (NCBI Entrez Gene Database, 5439)

Set type: biological term
Association: gene-biological term associations from literature-supported statements describing functions of genes
Measurement: association by literature curation

Genes (4):
EIF3A, EIF3I, POLR2J, EIF3M
